NCIH1703
Homo sapiens, Harmonizome dataset DepMap CRISPR Gene Dependency

Lung Squamous Cell Carcinoma cell line (Cancer Dependency Map)

Link: https://depmap.org/portal/cell_line/ACH-000747
Set type: cell line
Association: gene-cell line associations by sensitivity of cell line to gene knockdown
Measurement: relative cell proliferation

Genes (382):
EIF2AK1, DELE1, IMMP2L, OMA1, SERAC1, POLDIP3, PNPLA8, OCIAD1, SLC25A20, HSDL1, DSE, DNAJC5, NSUN3, GOLGA7B, PSD, SLC4A2, COQ6, WFDC3, SLC25A46, MAP2K3, CNKSR2, C6orf136, VIT, RSPRY1, MFF,
RANBP10, ADAM22, ATXN1L, MINDY1, GJA5, ATP5MJ, API5, CCL16, CTSK, ALAD, TMIGD1, HTRA2, SGSM1, HNRNPUL1, SELENBP1, CEP57L1, PDGFRA, DNAJC15, CLCN6, NF2, RNF5, ZNF675, MTIF3, MTRES1, SOST,
CCND2, LRRTM4, GTPBP3, MTX2, OPALIN, SP3, FAM241B, PRDX1, HMBS, PEX11B, TAF15, NUBPL, ZNF253, GLS, AGK, ZC3HC1, GTPBP10, SLC25A32, DUSP3, SHMT2, YES1, TNF, TGIF1, PET100, NDUFAF5,
SECISBP2, LNX1, MRPL1, HAX1, MELK, HSPA4, S100A14, TXN2, SFXN2, PGLYRP4, GHITM, MAPK14, MTO1, SUCO, CRAT, LCE3D, SLC25A44, TMEM126A, PRMT7, CGN, DMAC1, KAT14, PREPL, MIEF1, TMEM60,
HCCS, MYO1D, HOXD4, RMND1, CPB1, RNF115, MRM3, ZNF430, CYP11A1, FMNL1, MTRFR, CNOT11, COQ7, GFM2, DNAJC14, ECSIT, SCO1, EFS, STAT3, PPHLN1, FASTKD4, C1QTNF4, SEPTIN2, AMPH, CPNE1,
COX19, ANKRD35, IGLL5, MRPS33, ZNF225, CKAP2, PHF23, FOXRED1, ZNF384, SLC22A15, SLC16A12, ADAMTSL4, MRPL13, CPAP, MTRF1, CLPB, C8A, B4GALNT2, DCAKD, ZSCAN25, LGALS12, CMYA5, MTERF4, LIG3, SLC25A22,
FRZB, MYO1C, ZNF862, C11orf68, ENKD1, CPOX, ZDHHC8, NDN, SLC2A3, AARSD1, DIRAS2, SLC2A11, SIRT7, RHOT1, ANXA7, LETMD1, PHACTR4, EPB41, PDZK1, DAB1, TRIT1, VTCN1, COA4, CNPPD1, PIAS3,
MCAT, LRRTM3, MTG1, SPECC1L, SLC30A9, EIF4EBP1, CD101, FASTKD5, NDUFA5, CDH5, NUDT17, GGNBP2, LZTS2, BCKDHA, PLEKHG4, CHCHD3, SLC28A2, MSH2, MTX1, PPOX, NFU1, MRPL30, ANXA9, MAPKAP1, FAM53C,
SP6, ARHGEF11, CRK, SCN3A, SLC26A7, NDUFAF6, CMC1, DLGAP4, PARL, MRPL22, MIB1, INSL5, HJV, SEZ6L, PI16, GIPC2, COA3, CCP110, SDR9C7, RBM5, TMOD4, TMEM70, COX14, INSL3, COQ3,
TIMM17A, REXO4, KRT34, CEP135, MDH2, PXN, ZNF682, ILDR2, NBR1, CIART, NDUFS7, PCGF6, EXOC4, HORMAD1, TMEM11, CARS2, FH, GCSH, MTFMT, ALKBH1, M1AP, OR9G4, FBXW9, PDE12, RSBN1L,
PAXIP1, MTF1, KDSR, NUAK1, MRPL44, TAPT1, ATP13A1, CYTH2, PDE4C, POLG, SLC7A1, P2RY11, MB, NDUFS3, HIGD2A, ITPK1, SCO2, PRRC2C, RABL2A, SPMIP9, KIF2C, ZNF20, RAB4B, STOML2, NDUFV2,
TNS3, COA6, B9D1, ZNF687, PLA2G12B, DND1, ARHGAP27, MRC1, RTN4IP1, SLC5A5, NOSIP, DDX28, YME1L1, KIF15, HSP90AB1, MRM2, MMAB, NGRN, HEXIM2, ABTB3, KMT2B, KIFBP, KLF10, RPUSD3, NDUFB2,
LIPT1, CREG1, PET117, MIX23, ACACA, LCMT1, ZFYVE16, MRPL11, PEX12, CISD3, OR14C36, NWD1, PAG1, TRUB2, ITGA7, ABHD15, DLD, ARHGAP19, ATP5PO, PCNT, HOXC8, CABIN1, CACNG2, IGSF8, ZNF200,
TEDC1, GID8, UGP2, LCE3E, NDUFA10, ALX3, RANBP3, ARHGAP11A, GPR155, CLUH, EFCAB7, S1PR1, TCHHL1, DARS2, GRSF1, CD300LG, CLIP3, THOC6, PER3, ZNF33A, CCDC14, SNTA1, SLC38A7, CS, PCED1B,
HSD17B12, DHX30, TFR2, NUFIP2, IBA57, HPS1, LASP1, HADHB, NARS2, RORC, ORAI3, SPATA31A7, FAM193A, ILK, LMNA, ADRM1, BCAR1, LEMD2, COL8A2, GNGT2, SNRPA, NDUFA9, UQCR10, ZNF737, FKBPL,
MRPS17, ALAS1, SPG7, SLC5A2, RAB34, MRPL48, TMPRSS3
